# elliptocytosis 2

Organism: Homo sapiens
Source: GenCC gene-disease validity submissions

Genes (1):
- SPTA1 (spectrin alpha, erythrocytic 1): moderate (autosomal dominant, Ambry Genetics); strong (autosomal dominant, Labcorp Genetics (formerly Invitae)) PMID:1679439 PMID:2328319; strong (autosomal dominant, Laboratory for Molecular Medicine); strong (autosomal dominant, PanelApp Australia) PMID:3785322 PMID:8018926

Identifier: MONDO:0007533
